GO term: peptide antigen assembly with MHC class I protein complex
Species: Danio rerio
Database: Gene Ontology annotations
Description: The binding of a peptide to the antigen binding groove of an MHC class I protein complex. Class I here refers to classical class I molecules.
Identifier: GO:0002502
Parent terms: is a peptide antigen assembly with MHC protein complex; part of MHC class I protein complex assembly; part of antigen processing and presentation of peptide antigen via MHC class I
Aspect: biological process
Evidence codes: IBA biological aspect of ancestor

Genes annotated directly (1):
- tapbpl (TAP binding protein like): involved in, IBA
